# muscle cell of ventral oblique muscle 5

Organism: Drosophila melanogaster
Source: FlyBase phenotype annotations (phenotypic class, or the anatomical structure affected)

Any muscle cell (FBbt:00005074) that is part of some ventral oblique muscle 5 (FBbt:00058448).

Genes whose perturbation gives this phenotype (6):
- Git (G protein-coupled receptor kinase interacting ArfGAP): Git<ex21C> PMID:18996366
- Pak (p21-activated kinase): Pak<20> (germline clone) PMID:18996366
- Poxm (Pox meso): Poxm<R361> PMID:17942482
- pyr (pyramus): pyr<18> PMID:19515694
- sd (scalloped): sd<9> PMID:18987343
- ths (thisbe): ths<759> PMID:19515694

Further genes annotated to more specific terms (2):
- LanA (Laminin A)
- shakB (shaking B)

Identifier: FBbt:00000621
Synonyms: muscle cell of A1-7 ventral oblique muscle 5; muscle cell of abdominal ventral oblique muscle 5; muscle cell of muscle 16; muscle cell of muscle 16 - ventral external oblique; muscle cell of ventral external oblique 5; veo5 cell
Parent terms: is a intersegmental muscle cell; is a A1-7 ventral oblique muscle cell; part of ventral oblique muscle 5
Child terms with annotated genes: muscle cell of abdominal 1 ventral oblique muscle 5 (1); muscle cell of abdominal 2 ventral oblique muscle 5 (2); muscle cell of abdominal 3 ventral oblique muscle 5 (2); muscle cell of abdominal 4 ventral oblique muscle 5 (2); muscle cell of abdominal 5 ventral oblique muscle 5 (2); muscle cell of abdominal 6 ventral oblique muscle 5 (2); muscle cell of abdominal 7 ventral oblique muscle 5 (2)
